Disease: Lambert-Eaton myasthenic syndrome
Species: Xenopus laevis
Database: Alliance of Genome Resources disease annotations
Description: A neuromuscular junction disease that is characterized by an abnormality of acetylcholine (ACh) release at the neuromuscular junction which results from an autoimmune attack against voltage-gated calcium channels (VGCC) on the presynaptic motor nerve terminal.
Identifier: DOID:0050214
Synonyms: Eaton-Lambert Myasthenic-Myopathic Syndrome; Eaton-Lambert syndrome; LEMS; myasthenic-myopathic syndrome of Eaton Lambert
Parent terms: is a autoimmune disease of musculoskeletal system; is a autoimmune disease of peripheral nervous system; is a neuromuscular junction disease; is a Nervous System Paraneoplastic Syndromes
Evidence codes: IEA electronic annotation

Associated genes (2):
- chrm1.S (cholinergic receptor, muscarinic 1 S homeolog): implicated via orthology, IEA based on CHRM1 (Hsa)
- chrm1.L (cholinergic receptor, muscarinic 1 L homeolog): implicated via orthology, IEA based on CHRM1 (Hsa)
